Treponema infection
Homo sapiens, Enrichr library Rare Diseases GeneRIF Gene Lists

Set type: genes associated with a disease
Resource: https://www.ncbi.nlm.nih.gov/gene/about-generif

Genes (32):
- CCL2 (C-C motif chemokine ligand 2)
- CFH (complement factor H)
- CFHR1 (complement factor H related 1)
- CST3 (cystatin C)
- CXCL10 (C-X-C motif chemokine ligand 10)
- CXCL13 (C-X-C motif chemokine ligand 13)
- CXCL8 (C-X-C motif chemokine ligand 8)
- CXCR5 (C-X-C motif chemokine receptor 5)
- DEFB103B (defensin beta 103B)
- FCGR2A (Fc gamma receptor IIa)
- FN1 (fibronectin 1)
- HLA-C (major histocompatibility complex, class I, C)
- HLA-DQB1 (major histocompatibility complex, class II, DQ beta 1)
- HLA-DRB1 (major histocompatibility complex, class II, DR beta 1)
- ICAM1 (intercellular adhesion molecule 1)
- IFNB1 (interferon beta 1)
- IFNG (interferon gamma)
- IL10 (interleukin 10)
- IL17A (interleukin 17A)
- IL1A (interleukin 1 alpha)
- IL1B (interleukin 1 beta)
- IRF3 (interferon regulatory factor 3)
- KIR2DS4 (killer cell immunoglobulin like receptor, two Ig domains and short cytoplasmic tail 4 (gene/pseudogene))
- LAMC2 (laminin subunit gamma 2)
- MIR146A (microRNA 146a)
- SELE (selectin E)
- TBK1 (TANK binding kinase 1)
- TLR1 (toll like receptor 1)
- TLR2 (toll like receptor 2)
- TLR4 (toll like receptor 4)
- TLR6 (toll like receptor 6)
- TREM1 (triggering receptor expressed on myeloid cells 1)
